ZNF780A (zinc finger protein 780A)
Homo sapiens, ChEA3, GTEx co-expression library

Content: the 300 genes whose expression follows the factor's most closely across GTEx samples

Co-expressed genes (300):
ZSWIM3, ZNF701, RNASEL, TYW5, KIN, ZNF557, ZNF490, TMEM260, ZKSCAN7, LHX4, MRPL53, BCDIN3D, ASTE1, NMI, KBTBD7, LINC01410, SWSAP1, TIRAP, TRIM27, ZNF230, NUDT16L2P, IL10RB, WDR5B, GEMIN7-AS1, CCDC142,
PIGB, ZNF443, CARD8-AS1, AIM2, IRAK4, TLR6, ACBD6, TRIM34, VIM-AS1, FPGT, TRIM21, NUDT5, MED18, ASB7, METTL4, P2RY13, NSUN3, ZNF417, ZNF763, RMI1, ZSCAN16, TTC9C, CIDEB, ELMOD2, ZBTB3,
GTF2H2C, MYD88, TIPE2, CYBC1, GAPT, MTERF1, ZNF816, TMCO6, TLR5, IRF2, DCLRE1C, RINL, CARD6, PIK3CD-AS1, SNX11, ARL11, CTBS, MBD4, GIMAP2, SYK, VHL, ZNF182, PIK3CD, MITD1, LAT2,
ANKRD49, ARHGDIB, RP2, MSL3, AP4B1-AS1, METTL18, DCP2, EDEM2, ZNF799, CD53, SLFN12, KCNE3, TLR8, SOWAHD, EXO5, LINC01547, NLRC4, CRLF3, ZNF93, ST20, ARPC5, FADD, HCG27, APAF1, TLR1,
C16orf54, HAUS4, PTAFR, RPL32P3, TRIM25, ZBTB34, LINC00528, DOK1, GCA, TASL, S1PR4, CCDC125, GPR65, NFAM1, ARPC1B, KCNH7, KLLN, PUS10, ZNF429, SLC25A40, ZNF691, MNDA, MAPK14, ALG6, ICAM3,
LY96, FASTKD3, ARPC3, SLC12A9, CORO1A, SPATA1, ZNF225, PTPN6, NLRP12, IGSF6, FRAT1, ASB16-AS1, EVI2B, MANBA, PLXNC1, VPS9D1-AS1, ZNF319, WRAP73, PPM1M, PARP4, ZNF224, MSRB1, RGS19, FLOT2, MXD3,
RCBTB2, TLR9, ZNF674, LINC00954, ZNF564, CSK, GMPR2, NME6, TREML2, RESF1, TAPT1-AS1, B9D2, NCF1C, PANK2, HCLS1, PGBD2, CKLF, ZNF222, ZNF396, GNAT2, PSMB8-AS1, ZSCAN32, NAT1, XKR8, MOB3A,
RGS18, CXorf38, RNASET2, AQP9, SCLT1, PIK3AP1, BTK, CLEC4E, CEPT1, DTX3L, KIAA0825, SLC9A8, ZNF852, SIRPB2, IGFLR1, INTS6-AS1, A1BG-AS1, GMFG, CEACAM4, RPS6KA1, TRIM5, PIK3CG, SELL, NBR2, TAS2R40,
GRB2, LYN, MCEMP1, NUMB, GDAP2, CPPED1, ZNF776, STK16, DOK3, SNX20, CLEC4D, UBR5-DT, ALOX12-AS1, GIT2, SASH3, FUT7, DHRS13, CYP1B1-AS1, GPR141, NCF4-AS1, CCR2, AOAH-IT1, NCF1B, FAM151B, CSF2RB,
CAP1, SIGLEC9, PTPN22, GPR132, ALOX5, RSBN1L, CGAS, AP5B1, ALPK1, LMNB1, FANCF, NADK, PEAK3, PPP1R3D, CYB5R4, SCYL3, LCP1, HK3, PSD4, H3-3A, ZNF468, RASGRP4, TRIM22, PARP9, NAIF1,
ING3, MILR1, RAB27A, ZNF845, BATF, CASP8, FGR, RFT1, CLEC4A, LINC02285, FCGR1BP, NCF4, NAIP, TPK1, TYK2, HPS3, OR13A1, PYGL, ST8SIA4, ENTPD7, SORL1, CNN2, ZNF101, ZNF619, ARSG,
TNFRSF10C, LILRA5, PIRAT1, FCGR2A, PIGBOS1, EXOSC3, PRR14L, CD1D, ARHGAP30, UBE2J1, SP110, HCK, APOBEC3F, ZNF830, FRAT2, ARID3A, SLC22A4, IFNAR2, VAV1, FPR1, LILRA2, RAB19, TMEM60, ABTB1, CR1
